Organism: Sus scrofa
Source: Gene Ontology annotations
Aspect: biological process
Evidence codes: IEA electronic annotation

Genes annotated directly (3):
- EPHA2 (EPH receptor A2): involved in, IEA
- NF1 (neurofibromin 1): involved in, IEA
- SH3BP1 (SH3 domain binding protein 1): involved in, IEA

Further genes annotated to more specific terms (53):
TNF NRP1 HDAC5 FGF18 VEGFA THBS1 KDR JUP SRPX2 RHOJ AKT2 HMOX1 SP1 ADAM17 AKT3 TGFBR3 HDAC9 NOTCH1 PLCG1 FOXC2 TBXA2R PRKD2 MEOX2 ANXA1 VASH1
JCAD FGFBP1 GREM1 ANGPT4 PIK3C2A STAT5A ATP2B4 ABL1 GADD45A ETS1 P2RX4 GAB1 PRKCA SPRED1 MECP2 TGFB1 HIF1A PDCD10 ANGPT2 CARD10 PDGFB FGFR1 HSPB1 RGCC MAP2K3
DLL4 APOE CD40

GO term: regulation of blood vessel endothelial cell migration
Any process that modulates the frequency, rate or extent of the migration of the endothelial cells of blood vessels.
Identifier: GO:0043535
Parent terms: is a regulation of endothelial cell migration
Regulates: regulates blood vessel endothelial cell migration
Child terms with annotated genes: positive regulation of blood vessel endothelial cell migration (36); negative regulation of blood vessel endothelial cell migration (20); regulation of cell migration involved in sprouting angiogenesis (25)
